Structure: leading edge mixer cell
Species: Drosophila melanogaster
Database: Alliance of Genome Resources curated wild-type expression
Description: A leading edge cell that moves from the anterior compartment of one segment to the posterior compartment of the segment immediately anterior to it during dorsal closure. There is one of these per abdominal segment, initially located in the dorso-anterior corner of each anterior compartment at the dorsal-end of the groove that marks the segment boundary.
Identifier: FBbt:00100319
Synonyms: MC; mixer cell
Parent terms: is a embryonic leading edge cell

Genes expressed here (4):
- ena (enabled): (embryonic stage, immunohistochemistry) PMID:20543996
- en (engrailed): (embryonic stage 13, immunohistochemistry) PMID:20543996; (embryonic stage 14, immunohistochemistry) PMID:20543996; 1 more
- puc (puckered): (embryonic stage, in situ reporter) PMID:20543996
- ptc (patched): (embryonic stage, immunohistochemistry) PMID:20543996; (embryonic stage, in situ reporter) PMID:20543996
